GO term: male meiotic nuclear division
Species: Xenopus laevis
Database: Gene Ontology annotations
Description: A cell cycle process by which the cell nucleus divides as part of a meiotic cell cycle in the male germline.
Identifier: GO:0007140
Parent terms: is a meiotic nuclear division; part of male gamete generation
Child terms with annotated genes: male meiosis I (2)
Aspect: biological process
Evidence codes: ISS sequence or structural similarity

Genes annotated directly (1):
- ddx4.L (DEAD-box helicase 4 L homeolog): acts upstream of or within, ISS

Further genes annotated to more specific terms (1):
- mybl1.L (MYB proto-oncogene like 1 L homeolog)
